Gene set: MP_DECREASED_RETINA_GANGLION_CELL_NUMBER
Species: Mus musculus
Database: MSigDB 2026.2.Mm, Mammalian Phenotype Ontology
Description: reduced number of ganglion neurons located in the innermost nuclear layer of the retina of that receive visual information from photoreceptors via various intermediate cells such as bipolar cells, amacrine cells, and horizontal cells; axons from these cells form the optic nerve and connect mainly to the lateral geniculate nucleus (LGN) and to the suprachiasmatic nucleus in the brain
Exact source: MP:0006309

Members (27):
Gucy1a1, Trim2, Ntrk2, Serpinf1, Atoh7, Opa1, Rpl24, Mtnr1a, Adrb2, Barhl2, Sod1, Pxdn, E2f1, Slc1a1, Igfbp3, Ncam1, Bcar3, Opa3, Smoc1, Fasl, Otx2, Pomgnt1, Slc1a3, Pax2, Pdgfrb,
Nr1h2, Pou4f2
